Organism: Rattus norvegicus
Source: Gene Ontology annotations
Aspect: molecular function
Evidence codes: IEA electronic annotation; ISO sequence orthology

Genes annotated directly (3):
- Pot1 (protection of telomeres 1): enables, ISO
- Blm (BLM RecQ like helicase): enables, IEA; ISO
- Wrn (WRN RecQ like helicase): enables, ISO

GO term: 8-hydroxy-2'-deoxyguanosine DNA binding
Binding to 8-hydroxy-2'-deoxyguanosine an oxidized purine residue found in damaged DNA.
Identifier: GO:1905773
Parent terms: is a oxidized purine DNA binding
